Gene list: regulation of viral genome replication
Species: Homo sapiens
Database: Harmonizome dataset GO Biological Process Annotations 2015
Description: Any process that modulates the frequency, rate or extent of viral genome replication. (Gene Ontology, GO_0045069)
Link: http://amigo.geneontology.org/amigo/term/GO:0045069
Set type: biological process

Genes (66):
- HACD3 (3-hydroxyacyl-CoA dehydratase 3)
- IFITM1 (interferon induced transmembrane protein 1)
- OASL (2'-5'-oligoadenylate synthetase like)
- PPIE (peptidylprolyl isomerase E)
- CXCL8 (C-X-C motif chemokine ligand 8)
- IFIT1 (interferon induced protein with tetratricopeptide repeats 1)
- PKN2 (protein kinase N2)
- ADARB1 (adenosine deaminase RNA specific B1)
- ZC3HAV1 (zinc finger CCCH-type containing, antiviral 1)
- PPIB (peptidylprolyl isomerase B)
- APOBEC3F (apolipoprotein B mRNA editing enzyme catalytic subunit 3F)
- DDX3X (DEAD-box helicase 3 X-linked)
- FAM111A (FAM111 trypsin like peptidase A)
- DDB1 (damage specific DNA binding protein 1)
- OAS1 (2'-5'-oligoadenylate synthetase 1)
- TBC1D20 (TBC1 domain family member 20)
- APOBEC3H (apolipoprotein B mRNA editing enzyme catalytic subunit 3H)
- PARP10 (poly(ADP-ribose) polymerase family member 10)
- INPP5K (inositol polyphosphate-5-phosphatase K)
- MAVS (mitochondrial antiviral signaling protein)
- ISG20 (interferon stimulated exonuclease gene 20)
- TNF (tumor necrosis factor)
- IFNL3 (interferon lambda 3)
- DICER1 (dicer 1, ribonuclease III)
- STAU1 (staufen double-stranded RNA binding protein 1)
- PROX1 (prospero homeobox 1)
- IFITM3 (interferon induced transmembrane protein 3)
- CCL5 (C-C motif chemokine ligand 5)
- EIF2AK2 (eukaryotic translation initiation factor 2 alpha kinase 2)
- APOBEC3G (apolipoprotein B mRNA editing enzyme catalytic subunit 3G)
- BST2 (bone marrow stromal cell antigen 2)
- IFI16 (interferon gamma inducible protein 16)
- OAS3 (2'-5'-oligoadenylate synthetase 3)
- TRIM38 (tripartite motif containing 38)
- SRPK1 (SRSF protein kinase 1)
- APOBEC3C (apolipoprotein B mRNA editing enzyme catalytic subunit 3C)
- DDX5 (DEAD-box helicase 5)
- ILF3 (interleukin enhancer binding factor 3)
- PPID (peptidylprolyl isomerase D)
- VAPA (VAMP associated protein A)
- NR5A2 (nuclear receptor subfamily 5 group A member 2)
- RSAD2 (radical S-adenosyl methionine domain containing 2)
- TOP2A (DNA topoisomerase II alpha)
- IFNB1 (interferon beta 1)
- MX1 (MX dynamin like GTPase 1)
- VAPB (VAMP associated protein B and C)
- PRKN (parkin RBR E3 ubiquitin protein ligase)
- CCNK (cyclin K)
- SRPK2 (SRSF protein kinase 2)
- BTBD17 (BTB domain containing 17)
- PPIA (peptidylprolyl isomerase A)
- LTF (lactotransferrin)
- HMGA2 (high mobility group AT-hook 2)
- ADAR (adenosine deaminase RNA specific)
- YTHDC2 (YTH N6-methyladenosine RNA binding protein C2)
- SLPI (secretory leukocyte peptidase inhibitor)
- CD28 (CD28 molecule)
- PPIH (peptidylprolyl isomerase H)
- TARBP2 (TARBP2 subunit of RISC loading complex)
- IFITM2 (interferon induced transmembrane protein 2)
- PLSCR1 (phospholipid scramblase 1)
- BCL2 (BCL2 apoptosis regulator)
- ISG15 (ISG15 ubiquitin like modifier)
- TNIP1 (TNFAIP3 interacting protein 1)
- RNASEL (ribonuclease L)
- RAD23A (RAD23 nucleotide excision repair protein A)
